GOBP_SNARE_COMPLEX_ASSEMBLY
Homo sapiens, MSigDB 2026.2.Hs, GO biological process

SNARE complex assembly

Exact source: GO:0035493

Members (25):
- ANKRD27 (ankyrin repeat domain 27)
- CLTRN (collectrin, amino acid transport regulator)
- LRRK2 (leucine rich repeat kinase 2)
- PRRT2 (proline rich transmembrane protein 2)
- SEPTIN8 (septin 8)
- SNCA (synuclein alpha)
- STX1A (syntaxin 1A)
- STX4 (syntaxin 4)
- STXBP1 (syntaxin binding protein 1)
- STXBP2 (syntaxin binding protein 2)
- STXBP6 (syntaxin binding protein 6)
- TGFBRAP1 (transforming growth factor beta receptor associated protein 1)
- TLK1 (tousled like kinase 1)
- VAMP1 (vesicle associated membrane protein 1)
- VAMP2 (vesicle associated membrane protein 2)
- VAMP3 (vesicle associated membrane protein 3)
- VAMP4 (vesicle associated membrane protein 4)
- VAMP8 (vesicle associated membrane protein 8)
- VPS11 (VPS11 core subunit of CORVET and HOPS complexes)
- VPS16 (VPS16 core subunit of CORVET and HOPS complexes)
- VPS18 (VPS18 core subunit of CORVET and HOPS complexes)
- VPS33A (VPS33A core subunit of CORVET and HOPS complexes)
- VPS39 (VPS39 subunit of HOPS complex)
- VPS41 (VPS41 subunit of HOPS complex)
- VPS8 (VPS8 subunit of CORVET complex)
